Gene list: TG(24:1(15Z)/20:5(5Z,8Z,11Z,14Z,17Z)/22:6(4Z,7Z,10Z,13Z,16Z,19Z))
Species: Homo sapiens
Database: Harmonizome dataset HMDB Metabolites of Enzymes
Link: http://www.hmdb.ca/metabolites/HMDB52347
Set type: metabolite
Association: protein-metabolite associations by manual literature curation
Measurement: association by literature curation

Genes (34):
- APOE (apolipoprotein E)
- CPT1B (carnitine palmitoyltransferase 1B)
- CPT1A (carnitine palmitoyltransferase 1A)
- PNPLA3 (patatin like domain 3, 1-acylglycerol-3-phosphate O-acyltransferase)
- MOGAT3 (monoacylglycerol O-acyltransferase 3)
- CEL (carboxyl ester lipase)
- LIPG (lipase G, endothelial type)
- CD36 (CD36 molecule (CD36 blood group))
- CES1 (carboxylesterase 1)
- PNPLA4 (patatin like domain 4, phospholipase and triacylglycerol lipase)
- LIPA (lipase A, lysosomal acid type)
- MOGAT2 (monoacylglycerol O-acyltransferase 2)
- LIPE (lipase E, hormone sensitive type)
- MOGAT1 (monoacylglycerol O-acyltransferase 1)
- LIPC (lipase C, hepatic type)
- CETP (cholesteryl ester transfer protein)
- APOB (apolipoprotein B)
- MGLL (monoglyceride lipase)
- LIPF (lipase F, gastric type)
- APOC3 (apolipoprotein C3)
- PNLIPRP1 (pancreatic lipase related protein 1)
- MTTP (microsomal triglyceride transfer protein)
- APOA4 (apolipoprotein A4)
- LPL (lipoprotein lipase)
- APOA5 (apolipoprotein A5)
- PLB1 (phospholipase B1)
- PNLIP (pancreatic lipase)
- CPT2 (carnitine palmitoyltransferase 2)
- SLC27A1 (solute carrier family 27 member 1)
- APOA1 (apolipoprotein A1)
- DGAT2 (diacylglycerol O-acyltransferase 2)
- PNLIPRP2 (pancreatic lipase related protein 2 (gene/pseudogene))
- DGAT1 (diacylglycerol O-acyltransferase 1)
- P4HB (prolyl 4-hydroxylase subunit beta)
